# N-terminal protein amino acid modification

Organism: Homo sapiens
Source: miEAA, miRPathDB GO Biological process mature

microRNAs (7):
hsa-miR-543, hsa-miR-4278, hsa-miR-3064-5p, hsa-miR-6789-5p, hsa-miR-181b-5p, hsa-miR-140-5p, hsa-miR-6504-5p
